beta1-adrenergic receptor activity
Macaca mulatta, Gene Ontology annotations

Combining with epinephrine or norepinephrine to initiate a change in cell activity via activation of a G protein, with pharmacological characteristics of beta1-adrenergic receptors.

Identifier: GO:0004940
Synonyms: beta1 adrenoceptor
Parent terms: is a beta-adrenergic receptor activity
Aspect: molecular function
Evidence codes: IBA biological aspect of ancestor; IEA electronic annotation; ISS sequence or structural similarity

Genes annotated directly (1):
- ADRB1 (adrenoceptor beta 1): enables, IBA; IEA; ISS
